Organism: Saccharomyces cerevisiae
Source: YeastEnrichr library GO Biological Process 2018
Set type: genes annotated to a Gene Ontology biological process

Genes (28):
- RPS10A (40S ribosomal protein eS10 RPS10A)
- GSP1 (Ran GTPase GSP1)
- NOG1 (putative GTPase NOG1)
- RPS10B (40S ribosomal protein eS10 RPS10B)
- RPS0A (40S ribosomal protein uS2 RPS0A)
- LSG1 (ribosome biogenesis GTPase LSG1)
- ZUO1 (zuotin)
- SRM1 (Ran guanyl-nucleotide exchange factor)
- RPS26A (40S ribosomal protein eS26 RPS26A)
- TIF6 (translation initiation factor 6)
- SSB1 (Hsp70 family ATPase SSB1)
- RPS0B (40S ribosomal protein uS2 RPS0B)
- RPS28B (40S ribosomal protein eS28 RPS28B)
- RIX1 (Rix1p)
- GSP2 (Ran GTPase GSP2)
- RPS15 (40S ribosomal protein uS19 RPS15)
- RPS3 (40S ribosomal protein uS3 RPS3)
- RLI1 (Fe-S cluster-binding ribosome biosynthesis protein)
- RPS18B (40S ribosomal protein uS13 RPS18B)
- RPS28A (40S ribosomal protein eS28 RPS28A)
- RPS26B (40S ribosomal protein eS26 RPS26B)
- RPS5 (40S ribosomal protein uS7 RPS5)
- RPS2 (40S ribosomal protein uS5 RPS2)
- SSB2 (Hsp70 family ATPase SSB2)
- RNA1 (GTPase-activating protein RNA1)
- RPS19A (40S ribosomal protein eS19 RPS19A)
- RPS18A (40S ribosomal protein uS13 RPS18A)
- RPS19B (40S ribosomal protein eS19 RPS19B)

Gene set: rRNA-containing ribonucleoprotein complex export from nucleus (GO:0071428)
